Organism: Caenorhabditis elegans
Source: WormEnrichr library Anatomic Associations WormBase 2018
Set type: genes associated with an anatomical structure

Genes (78):
cat-1 vab-8 ceh-10 ooc-5 unc-9 elpc-1 trak-1 cle-1 lgc-58 pink-1 C33A11.2 nrps-1 magi-1 svh-5 inx-3 plr-1 add-1 inx-13 rep-1 ags-3 gsa-1 gpa-14 mig-14 igcm-1 cam-1
pak-1 dbl-1 eor-2 crml-1 mig-10 ser-2 nipi-3 kal-1 lag-2 lin-2 ceh-43 exl-1 mig-2 cah-2 mig-6 ceh-23 pnc-1 ari-1.1 dop-4 nck-1 goa-1 sax-7 lgc-53 fntb-1 tiam-1
inx-7 ten-1 pks-1 lrk-1 cwn-1 elpc-3 nlp-10 acy-2 bicd-1 sqr-1 tyra-2 ace-3 mtm-9 nlp-15 let-756 ced-10 unc-69 efn-4 unc-76 kin-29 gpa-10 frpr-18 rig-6 dyf-5 unc-129
inx-12 eor-1 unc-73

Gene set: CAN(WBbt:0006827)
